Organism: Mus musculus
Source: Gene Ontology annotations
Aspect: biological process
Evidence codes: IEA electronic annotation; ISO sequence orthology; ISS sequence or structural similarity

Genes annotated directly (3):
- Hacl1 (2-hydroxyacyl-CoA lyase 1): involved in, ISS; ISO; IEA
- Phyh (phytanoyl-CoA hydroxylase): involved in, IEA; ISO
- Slc27a2: involved in, IEA; ISO

Further genes annotated to more specific terms (1):
- Abcd3 (ATP-binding cassette, sub-family D member 3)

GO term: methyl-branched fatty acid metabolic process
The chemical reactions and pathways involving methyl-branched fatty acids, aliphatic monocarboxylic acids with methyl branches on the main chain.
Identifier: GO:0097089
Synonyms: methyl-branched fatty acid metabolism
Parent terms: is a fatty acid metabolic process
Child terms with annotated genes: phytanic acid metabolic process (2)
